Transcription factor: KLF7 (KLF transcription factor 7)
Species: Homo sapiens
Database: TFLink, small-scale evidence

Targets (1):
- SLC13A4 (solute carrier family 13 member 4): inferred by curator [TRRUST]; PMID 23485456, 29087512
